# PPARA (peroxisome proliferator activated receptor alpha)

Organism: Homo sapiens
Source: ChEA3 tissue library, breast
Content: genes co-expressed with the factor in samples of this tissue

Co-expressed genes (300):
PLCE1, WIPF3, LMOD3, NEGR1, NR6A1, UBE2W, ME2, RP11-694O4.1, FOXP1, TTC28, NTNG1, MLLT3, ASB15, PCDHGA10, ZNF26, EML6, GTF2IP13, RP11-356M20.2, RNF168, GPM6A, CD47, WIPF2, SLC2A4, CADPS, RP4-569D19.5,
SHOX, VTI1BP1, TPH1, RP11-154D6.2, HNRNPA1P54, P2RY11, CCNI2, GPR62, GDPGP1, TREH, BICC1, AC013470.8, CCR10, FGF8, RP11-953B20.2, FAM107A, RAB41, PHKG1, FGF12, SRSF6, C5orf63, HSPA4, SYCE1L, RP11-315D16.2, FAM184B,
RP11-255B23.1, RP11-229P13.2, HMGN5, HOXC9, AC243587.1, HMGN2P5, RP11-24B13.2, GTF2H5, SPATA4, CRB1, ZC3H8, RAD54L2, SLC60A2P1, BRICD5, RP3-399J4.2, BTBD7P1, RP11-734E19.1, RPL23AP65, TIMM13, MMP24, RP11-641D5.1, AC004386.4, SKIL, CDH6, CTC-534B23.1,
ASLP1, Z97634.3, ZNF333, TNRC6B, PLD5, KLHL34, GS1-257G1.1, ZC3H18, ANK3, SCYL3, ANKS1B, RP11-64B16.2, POLR2L, CPEB1, TFDP2, FKBP14, ACVR2A, RPL31P11, LYRM1, YIPF4, FUZ, BTBD9, RNASEK-C17orf49, RP5-928E24.4, RP11-345J4.5,
RBM22P2, RPL12P36, RP11-529J17.3, TEN1-CDK3, PLD4, CCDC107, FOXH1, NEDD4L, RP11-324H7.1, SLC25A37, RP11-58A17.2, EYA1, RNF24, CTD-2192J16.22, CISD3, MIDEAS, SIX3, MAVS, DNASE1, RP11-179A10.2, ALG14, SLC24A2, PIAS2, DGCR6, SYT14,
PRKAR2A, RP11-155G14.1, BLOC1S1, KLHL7, CCDC74BP1, OSBPL6, UQCC3, TMEM223, CDIN1, PET117, SLC4A1APP1, GARIN2, SUDS3P1, FRG1DP, CTC-479C5.12, CATSPERH, TRAPPC5, RIC3, PET100, RPL23AP38, ZNG1C, RP11-628J14.1, ZNF268, JMJD8, AC006509.7,
RP11-72K17.2, B3GAT2, PLEKHA3, GPATCH4, RP11-38O23.4, HMGN2P20, RPL12P28, GOLM2, POLR1G, RP11-480O10.2, ZNF688, ARHGAP19-SLIT1, ARID3A, CASP6, PPM1K, CDHR2, NDUFA3, SNX22, COL19A1, ZNF280B, RPS7P8, AC009237.4, RAD9A, AC018892.8, MRTO4,
POFUT4, EIF5AL1, LY6K, ERCC4, UBXN11, SLC3A1, RP5-994D16.11, RSPH9, LPAR4, PHAX, GS1-393G12.13, CNOT6L, MACC1, RAB29, CCBE1, APOOL, GCNT4, RP4-775C13.1, RP11-488C13.1, CNKSR2, CABP7, NEK8, C12orf43, C1QTNF2, CACNA1A,
HSPE1P22, PLIN3, GOLGA2P10, SINHCAFP3, TTPAL, CTD-2369P2.10, CHMP3, RPSAP48, IL10RB, RPL23AP31, SOX11, DSEL, STAG2, RP11-304C16.2, PARP1P1, SPATA17, NMT2, HMGN1P14, ZNF414, MAMDC4, UPF3AP2, CNTLN, BORCS7, RP11-633G11.1, RP11-542C16.2,
ZNRD2, NCALD, RP11-362F19.2, AC073055.2, LRRC8E, VDAC1P8, EEF1A1P31, SCRG1, PLAG1, DRC12, PTCD1, SNF8, NEUROD1, ATG12, HMGN1P38, CBARP, CTU1, SLC25A48, RP11-468E2.4, ALKBH7, NABP1, RPLP0P2, SAG, CORT, SRA1,
AVL9, RAB12, MRPS11, RPL23AP93, THTPA, PCNX2, COA8, TWIST1, WDR55, HEPACAM, APOBEC3C, ZNF500, USP8, BRD9P2, GRK4, TMEM192, MMAB, SIL1, NCAM1, GJD2, ZFP91-CNTF, FKBP9P1, PDZD7, EXPH5, GTF2IRD1P1,
DNAJC17, ELOB, AC000367.1, THAP3, DIXDC1, NENF, NFATC2IP, ECI1, USP9YP35, SLITRK5, ISY1, FDX2, PHLDA3, PPT2-EGFL8, MAFF, MED19, TPP2, CNNM2, ZFPM1, LRFN3, S1PR2, AAK1, PDK1, SMIM11, ZNF70
